Organism: Homo sapiens
Source: Enrichr library Rare Diseases GeneRIF ARCHS4 Predictions
Set type: genes associated with a disease
Resource: https://www.ncbi.nlm.nih.gov/gene/about-generif

Genes (200):
ACOD1 ACSL1 ADA2 ADAM8 ADGRE1 ADGRE2 ADORA2A AMPD3 AOAH AP5B1 APOBR APOL6 AQP9 ARAP1 ARRB2 BACH1 BCL3 C5AR1 CASP4 CASP5 CCR1 CCR5 CCRL2 CD274 CD300E
CD300LB CD4 CD40 CD68 CEBPB CFP CLEC4E CLEC7A CMPK2 CSF2RB CSRNP1 CTSS CTSZ CXCL16 CXCL3 CXCL8 CYBB CYTH4 DDX60L DHX58 EFHD2 EHD1 ELF4 ELL EMILIN2
EPSTI1 FCER1G FCGR2C FCGRT FCN1 FFAR3 FGR FLVCR2 FMNL1 FOSL2 GBP1 GBP2 GPR132 GPR84 GRAMD1A GRN HCAR2 HCK HCLS1 HELZ2 HK3 ICAM1 IER3 IFIH1 IFIT2
IFIT3 IFNGR2 IL10 IL10RA IL15RA IL17RA IL1B IL27 IL6R IRAK2 IRAK3 IRF1 IRF5 ITGAM ITGAX LACTB LAPTM5 LCP2 LGALS9 LILRA3 LILRA5 LILRA6 LILRB1 LILRB2 LILRB3
LILRB4 LIPN LITAF LRRC25 LYN MAN2B1 MAP2K3 MAPKAPK2 MCL1 MEFV MGAT1 MMP19 MOB3C MPEG1 MSC MX2 MYO1G MYO9B N4BP1 NAMPT NCF2 NFKB1 NFKB2 NFKBIE NFKBIZ
NINJ1 NIPAL4 NPL OASL OSCAR PARP14 PFKFB3 PIK3AP1 PIK3R5 PILRA PIM3 PLAUR PLBD1 PLCB2 PLEK PLEKHO1 PLEKHO2 PPP1R18 PRKCD PTAFR PTGS2 PTPRE RASSF5 RELB RELT
RHBDF2 RHOG RNF19B RSAD2 SAMSN1 SBNO2 SECTM1 SIGLEC1 SIGLEC14 SIGLEC9 SIRPA SLAMF1 SLAMF7 SLC11A1 SLC15A3 SLC2A6 SLC43A2 SOCS1 SOCS3 SOD2 SPHK1 SPI1 SQOR STK40 STX11
STXBP2 TAP1 TBXAS1 TCIRG1 TFEC THEMIS2 TICAM1 TLR2 TLR4 TLR8 TMEM127 TNF TNFAIP2 TNFRSF1B TNIP1 TOM1 TRAF1 TREM1 TRIM25 TYMP TYROBP VASP VAV1 ZC3H12A ZNFX1

Gene set: Majeed syndrome
